microRNA set: CAAUUUA
Species: Rattus norvegicus
Database: miEAA, miRBase Seed family mature

microRNAs (1):
rno-miR-32-3p
